Trichoderma virens Gv29-8: curated Gene Ontology annotations
Source: UniProt-GOA
Evidence codes: EXP inferred from experiment; IDA direct assay; IPI physical interaction; ISS sequence or structural similarity

NADPH-hemoprotein reductase activity (molecular function, GO:0003958)
- CYP505P1 (Self-sufficient cytochrome P450 monooxygenase CYP505P1): enables, EXP PMID:36607403

arylacetonitrilase activity (molecular function, GO:0047428)
- TRIVIDRAFT_77162 (Arylacetonitrilase): enables, ISS

glutamine-tRNA ligase activity (molecular function, GO:0004819)
- virJ (Glutamine--tRNA ligase protein virJ): enables, ISS

nitrilase activity (molecular function, GO:0000257)
- TRIVIDRAFT_77162: enables, ISS

oxidoreductase activity, acting on paired donors, with incorporation or reduction of molecular oxygen, reduced flavin or flavoprotein as one donor, and incorporation of one atom of oxygen (molecular function, GO:0016712)
- CYP505P1: enables, EXP PMID:36607403

protein binding (molecular function, GO:0005515)
- TSP1 (Effector TSP1): enables, IPI with UniProtKB:G9MQD3 PMID:32510466; enables, IPI with UniProtKB:G9MQD3 PMID:34547313

effector-mediated perturbation of host innate immune response by symbiont (biological process, GO:0140404)
- TSP1: involved in, IDA PMID:34547313

cytoplasm (cellular component, GO:0005737)
- VEL1 (Developmental and secondary metabolism regulator VEL1): located in, ISS

extracellular region (cellular component, GO:0005576)
- Hfb3 (Class I hydrophobin Hfb3): located in, ISS
- TSP1: located in, IDA PMID:25681119
- Sm2 (Eliciting plant response-like protein 2): located in, EXP PMID:25591782
- Srh1 (Class II hydrophobin Srh1): located in, ISS
- Sm1 (Eliciting plant response-like protein 1): located in, EXP PMID:16903350; located in, EXP PMID:20233605; located in, EXP PMID:18487198

nucleus (cellular component, GO:0005634)
- VEL1: located in, ISS
